Organism: Homo sapiens
Source: Alliance of Genome Resources disease annotations
Evidence codes: IAGP association of genotype and phenotype

Associated genes (1):
- TMEM163 (transmembrane protein 163): implicated, IAGP

Disease: hypomyelinating leukodystrophy 25
A hypomyelinating leukodystrophy characterized by horizontal nystagmus, hypotonia, and global developmental delay apparent soon after birth or in infancy. that has material basis in heterozygous mutation in the TMEM163 gene on chromosome 2q21.
Identifier: DOID:0070401
Synonyms: HLD25
Parent terms: is a autosomal dominant disease; is a hypomyelinating leukodystrophy
